# very long-chain fatty acid metabolic process

Organism: Mus musculus
Source: Gene Ontology annotations
Aspect: biological process
Evidence codes: IBA biological aspect of ancestor; IDA direct assay; IEA electronic annotation; IMP mutant phenotype; ISO sequence orthology; ISS sequence or structural similarity

The chemical reactions and pathways involving a very long-chain fatty acid. A very long-chain fatty acid has an aliphatic tail containing more than 22 carbons.

Genes annotated directly (20):
- Slc27a2 (solute carrier family 27 (fatty acid transporter), member 2): acts upstream of or within, IDA PMID:12048192
- Hsd17b4 (hydroxysteroid (17-beta) dehydrogenase 4): acts upstream of or within, IMP (occurs in Sertoli cell; occurs in seminiferous tubule) PMID:16484321
- Pex2 (peroxisomal biogenesis factor 2): involved in, IBA; ISO
- Slc27a4 (solute carrier family 27 (fatty acid transporter), member 4): acts upstream of or within, IDA PMID:15653672; IMP (occurs in skin) PMID:17401141; IMP (occurs in epidermis) PMID:17401141; IDA PMID:17522045
- Acot2 (acyl-CoA thioesterase 2): involved in, IBA; ISO
- Acot3 (acyl-CoA thioesterase 3): involved in, IDA PMID:16940157; IBA
- Abcd3 (ATP-binding cassette, sub-family D member 3): involved in, IEA; ISO
- Abcd2 (ATP-binding cassette, sub-family D member 2): involved in, ISS; ISO; IEA
- Acsl1 (acyl-CoA synthetase long-chain family member 1): involved in, ISS; IBA; ISO
- Acaa1a (acetyl-Coenzyme A acyltransferase 1A): involved in, ISO
- Acot5 (acyl-CoA thioesterase 5): involved in, IDA PMID:16940157; IBA
- Cyp4f15 (cytochrome P450, family 4, subfamily f, polypeptide 15): involved in, ISO
- Elovl2 (ELOVL fatty acid elongase 2): acts upstream of or within, IDA PMID:11567032
- Abcd1 (ATP-binding cassette, sub-family D member 1): involved in, IMP PMID:15489218; ISS; IEA; ISO
- Acaa1b (acetyl-Coenzyme A acyltransferase 1B): involved in, ISO
- Pex5 (peroxisomal biogenesis factor 5): acts upstream of or within, IMP (occurs in brain) PMID:10653000
- Acox1 (acyl-Coenzyme A oxidase 1, palmitoyl): involved in, IBA; ISO
- Slc27a5 (solute carrier family 27 (fatty acid transporter), member 5): involved in, IEA; ISO
- Acsbg1 (acyl-CoA synthetase bubblegum family member 1): involved in, IEA; ISO; ISS PMID:10954726
- Acot4 (acyl-CoA thioesterase 4): involved in, IBA; IEA; ISO

Genes annotated directly: involved in, IBA (4):
- Acox2 (acyl-Coenzyme A oxidase 2, branched chain)
- Acot6 (acyl-CoA thioesterase 6)
- Acsl6 (acyl-CoA synthetase long-chain family member 6)
- Acot1 (acyl-CoA thioesterase 1)

Further genes annotated to more specific terms (13):
- Elovl3 (ELOVL fatty acid elongase 3)
- Hacd3 (3-hydroxyacyl-CoA dehydratase 3)
- Tecrl (trans-2,3-enoyl-CoA reductase-like)
- Hacd4 (3-hydroxyacyl-CoA dehydratase 4)
- Elovl1 (ELOVL fatty acid elongase 1)
- Hacd1 (3-hydroxyacyl-CoA dehydratase 1)
- Hacd2 (3-hydroxyacyl-CoA dehydratase 2)
- Elovl7 (ELOVL fatty acid elongase 7)
- Elovl4 (ELOVL fatty acid elongase 4)
- Abcd4 (ATP-binding cassette, sub-family D member 4)
- Tecr (trans-2,3-enoyl-CoA reductase)
- Elovl5 (ELOVL fatty acid elongase 5)
- Elovl6 (ELOVL fatty acid elongase 6)

Identifier: GO:0000038
Synonyms: very long chain fatty acid metabolic process; very-long-chain fatty acid metabolic process; very-long-chain fatty acid metabolism
Parent terms: is a fatty acid metabolic process
Child terms with annotated genes: very long-chain fatty acid catabolic process (7); very long-chain fatty acid biosynthetic process (13)
